CYB5R2 (Homo sapiens): relations recorded in curated interaction databases

CYB5R2 interacts with AGPAT1 (BioGRID) [PMID 33961781]; AGR2 (IntAct/BioGRID) [PMID 32296183]; CCR1 (BioGRID) [PMID 33961781]; CDC23 (IntAct/BioGRID) [PMID 25416956]; COIL (IntAct/BioGRID/HPRD) [PMID 16713569]; FANCL (IntAct/BioGRID) [PMID 32296183]; FFAR2 (IntAct/BioGRID) [PMID 21988832]; GOLGA2 (IntAct/BioGRID) [PMID 25416956, 32296183]; HGS (IntAct/BioGRID) [PMID 32296183]; MED20 (IntAct/BioGRID) [PMID 32296183]; MEOX2 (BioGRID) [PMID 32296183]; NFKBID (IntAct/BioGRID) [PMID 32296183]; OR2A4 (BioGRID) [PMID 33961781]; PINK1 (BioGRID) [PMID 33961781]; PSMC6 (IntAct/BioGRID) [PMID 25416956]; REL (IntAct/BioGRID) [PMID 32296183]; RPN2 (BioGRID) [PMID 36168628]; SARAF (BioGRID) [PMID 33961781]; SUOX (IntAct/BioGRID) [PMID 32296183]; TOP3B (BioGRID) [PMID 35748872]; TRAF1 (IntAct/BioGRID) [PMID 25416956]; TRAF2 (IntAct/BioGRID) [PMID 25416956, 32296183]; TRIM55 (IntAct/BioGRID) [PMID 31391242]; TRIM63 (BioGRID) [PMID 31391242]; TRIP13 (IntAct/BioGRID/HPRD) [PMID 16189514, 25416956, 32296183].
CYB5R2 interacts with YPEL3 (BioGRID) [PMID 32296183]; ZNF778 (IntAct/BioGRID) [PMID 32296183].